Organism: Danio rerio
Source: FishEnrichr library GO Cellular Component 2018
Set type: genes annotated to a Gene Ontology cellular component

Genes (43):
fbxl20, fbxl3a, fbxw5, si:ch211-214j8, rbx1, spsb3b, fbxo9, ccnf, si:dkey-23n7, cks2, fbxl14a, fbxl7, fbxl4, amn1, spsb1, fbxl15, fbh1, fbxl14b, cks1b, fbxl3l, fbxl17, si:ch1073-228j22, spsb4a, fbxl8, fbxl9,
fbxw4, spsb4b, fbxl5, fbxl22, fbxo31, cul1b, fbxl3b, fbxl2, skp2, fbxl18, arih1, spsb3a, fbxo45, cul1a, rnf7, si:ch1073-228b5, si:dkey-192l18, fbxl16

Set: SCF ubiquitin ligase complex (GO:0019005)
